Organism: Xenopus tropicalis
Source: Gene Ontology annotations
Aspect: molecular function
Evidence codes: IEA electronic annotation

Genes annotated directly: enables, IEA (5):
nfkbiz, pou2af1, pou2af2, pou2af3, XB5965586

GO term: POU domain binding
Binding to a POU domain of a protein. The POU domain is a bipartite DNA binding domain composed of two subunits separated by a non-conserved region of 15-55 amino acids; it is found in several eukaryotic transcription factors.
Identifier: GO:0070974
Parent terms: is a protein domain specific binding
